TBX1 (T-box transcription factor 1)
Homo sapiens, TFLink, small- and large-scale evidence

Targets (177):
KRT80, SALL4, SPOCD1, TSSC4, TP53I3, RTEL1-TNFRSF6B, XDH, KRTAP2-4, ECE1, SEC22B, SLC11A2, SLC39A14, ALS2, KRT7, EIF4A3, LCN2, AHCYL1, ARMC1, SPAG7, AP3S2, H2AX, ARAP1, COX14, PAX3, RBM22,
PRPF6, PARP2, MTHFD1L, FPR2, TAOK3, RCOR1, MED20, MGAT5B, OSER1, VMP1, RAPGEF6, WDR62, EIF3F, RNF26, TCEA2, BCAS3, MCCC2, FHOD3, TLDC2, ZMIZ1, RPL23, ITK, ACOT7, ENDOV, SLCO2B1,
SHKBP1, MSANTD3, WWTR1, PI3, RTEL1, FAS, NOL4L, C3, HFM1, SPIDR, ZBTB17, MIDEAS, RPS25, CFAP418, TRIB1, SLC27A4, SPOP, ZNFX1, EIF4A1, WSB2, YJU2B, MTRNR2L8, ACAD9, SPATS2, EHD1,
MFAP2, ZNF217, COPS4, PIGT, TRAF2, ACSS2, SQSTM1, SLC12A8, P4HA2, TRAPPC4, RPL5, MRPL38, SLC25A45, SLC25A22, ADRM1, CFDP1, KIR2DL4, RABAC1, DDX23, C9orf72, SUN1, INTS4, PPP6R1, DUSP6, NOL9,
RFX2, ADD3, SH2D5, AMBRA1, PCBP2, BCL2L15, SF3A3, POLA2, RCC1, AIG1, SRP68, SNRPD1, AKNA, RACK1, ZDHHC18, TBX1, TMEM170A, TRIB3, TLE3, KRTAP2-3, SMG8, TRAJ7, IL1RAP, HECTD3, PFDN5,
SMAD3, DIAPH1, PHF19, PDLIM4, ATP6V0A1, RPS3A, PKIG, ABCB9, RAD52, UQCC1, CCNT1, PSMD1, OMG, MRGPRX4, SLC22A4, ILF3, STARD10, CHST11, SDK2, CHMP4B, FPR1, IGFBP6, CTHRC1, STMN3, PPCDC,
RNF41, ZBP1, CDK12, CMAS, AXL, UROD, GALE, RAB27A, RYR2, CTDSPL2, SCN4B, ZC3H18, COL16A1, COL7A1, NSG2, SAP30BP, NSMAF, RARA, ABCG1, CDK17, WBP2, PNPO, TGFBI, OGT, CREM,
FRMD5, CUEDC1
